ICD10 leiomyoma of uterus D25
Homo sapiens, Enrichr library UK Biobank GWAS v1

Set type: genes mapped to variants associated with a trait
Resource: https://www.ukbiobank.ac.uk/tag/gwas/

Genes (10):
CPM, DMRT1, FRMD7, LYRM7, POGLUT3, RFWD3, SCGB1C1, SYNE1, TP53, WT1
